Organism: Homo sapiens
Source: Enrichr library Rummagene transcription factors
Set type: gene sets mined from supplementary tables of open-access papers
Resource: https://rummagene.com/

Genes (116):
ATP6AP1 TTYH2 AGPAT2 NCKAP5L ITPKB GLA TUBB4B HS1BP3 PTPN23 GATAD2A SLC7A5 CSTB NPLOC4 MAD1L1 GALK1 ATP6V1F MYO1D WDR81 REEP4 UCK1 RAP1GAP STXBP1 SLC38A12 CNPPD1 NAPA
RABL6 HMOX2 KCNAB2 MFSD12 ANKRD39 POR CTNS PCYT2 RTN4R OSGIN1 ABCD1 CC2D1B FTH1 CLN6 PPM1H TSPAN10 WIPI1 RPP25 CDH3 PEPD SUV39H1 PRICKLE3 MBP SLC3A2 GYS1
ORMDL2 GMPR IDH3G TRIM63 MRPL37 SLC6A8 ATG4D ATP6V0C IPO13 VPS18 SLC66A1 VAT1 SMPD2 PLBD2 GRN GET3 RABIF G6PC3 NCS1 TRPV2 ZNF703 TMEM201 TOLLIP TOM1 ATP6V0D1
TEX264 PPP1R37 MED15 BRI3 UNC45A TUBG1 POLR2L CLCN7 BLOC1S3 PSEN2 SLC61A1 PMEL RETSAT UAP1L1 PNKD ATG2A GIPC1 BACE2 RAB5C SEMA6A FAH RUNX3 ATP6V0B PAK4 DDX54
KIAA0930 RAB32 SLC27A4 CISD3 CDK2 GLMP TBC1D16 TFAP2A UQCRC1 ITPK1 SLC45A2 BAIAP2 ABCB8 MLANA GPR143 ATOX1

Gene list: PMC6683136-41598 2019 47363 MOESM3 ESM.xlsx-GENE SET-Negative Correlation Of ZEB1-AS1 And Other Genes ZEB1
Study: PMC6683136
